ZNF404 (Homo sapiens): relations recorded in curated interaction databases

ZNF404 interacts with MEOX2 (IntAct/BioGRID) [PMID 25416956].